Organism: Mus musculus
Source: Enrichr library Allen Brain Atlas
Set type: genes expressed above or below the brain average in a brain structure
Resource: http://www.brain-map.org/

Up-regulated or higher (301):
Abhd13, Stx5a, Slc50a1, Prox1, Tcf7l2, Mindy3, Trim11, Lrrtm1, Plk5, Secisbp2l, Rhobtb3, Stmn4, Tnnt1, Lrrn2, Grid2ip, Rev1, Or9q1, Adamdec1, Klhl22, Sipa1l3, St7, Clmn, Sptlc2, Il1rap, Amotl1,
Lef1, Ppp2r5d, Dhx33, Rnase12, Cbfb, Wac, Nfe2l3, Smoc2, Slc4a7, Kcnc2, Zfp277, Ntf3, Arsj, Flnb, Cyp7b1, Prc1, Cpd, Reep2, Cacna1c, Sbf1, Kdm4c, Tdo2, Ncln, Ranbp6, Elmo1,
Pex26, St6galnac3, Tceal7, Gabra4, Slc66a2, Socs6, Mtmr12, Slc25a21, ZNF565, Slitrk3, Ryr1, Sult6b1, Cd109, Dlst, Smarcc2, Ube2u, Unc5c, Extl3, Epha8, Ccar1, Rasl11a, Zmat4, Prkg2, Tlcd4, Or52b4,
Vps13c, Ccdc85a, Wnk2, Kbtbd2, Ankrd34c, Bpifb3, Rbm15, Chfr, Ttf2, Rnf169, Acot13, Mtfp1, Sorbs1, Gss, Adgra1, Fam20c, Krt18, Ccbe1, Inpp5a, Ciita, Rcc2, Rps6ka2, Ppp1r13b, Mphosph10, Carmil1,
Cdkn1b, Brpf1, Septin10, Cwh43, Pdcd1, Mmd2, Gngt2, Dock10, Eml3, KIAA2022, Dpf3, Ngrn, Fam110b, Eif3a, Mllt3, Ppfia2, Rictor, Lhfpl2, Ntng1, Slc11a1, Ak4, Tiam1, Ptpn4, Cnksr3, Epha7,
Bmpr1a, Avpi1, Borcs5, SLC35E2B, Safb2, Prkch, Hlf, Scube2, Shisal1, Tbc1d22a, Zfp689, Dhx32, Shisa9, LHFP, Gba2, Tnfaip8l3, Tmprss3, Nup37, Napa, Slc29a1, St3gal4, Snx29, C8ORF76, Ttc13, Nsun7,
Megf9, Nfam1, Tanc1, KIAA0100, Vav3, Pkp2, Ero1b, Tardbp, Ypel4, Cadm2, Tnc, Unc79, Adarb2, Ippk, Ttc19, Cys1, Anxa6, Park7, Pcgf6, Slitrk6, Neil1, Nop58, Trim65, Chrnb2, Dcakd,
Ly6d, Myo1b, Ezh1, Stag2, Crygs, Pdp1, Kif26b, Plekhg1, Dmrta1, Mettl8, Galnt17, Ehd1, Rasl10a, Klf13, Adarb1, Phip, Kctd21, Nt5dc3, Spock3, Fyn, Bok, Grm1, Tnfrsf25, Ramp3, Atxn7l2,
Erbin, Zdhhc22, Sh3d19, Sema5a, Agfg1, Klrg2, Chml, Cit, Drd3, Nudt13, Cacng5, Rora, Npr2, Slc44a5, Ccdc136, Kmt5a, Adamts19, Irak1bp1, Slc39a6, Clvs2, Slc44a2, Fryl, Dpy19l2, Samd5, Dsp,
Zfp804a, Shprh, Shank3, Crlf1, Pakap, Dgat2, Lrrtm4, Klhl32, Sh3gl1, Ifi204, Tmem108, Cacnb2, Dclk2, Ddah1, Gtsf1, Kctd6, Col22a1, Tafa4, Irag1, Ybey, Gjc1, Fhip2a, Rab7, Syt9, Pip5k1a,
Lct, Tdp1, Spon1, Sec24d, Ptger3, Zcchc7, Fnip2, Rab37, Gatad2b, Wdr43, Pabir2, Zfp93, Rbm6, Slc7a14, Orai2, Nsmce4a, Trit1, Pcdhgc3, Chrna4, Kitl, C1ql2, Nell1, Ube2d1, Tent4b, Dock11,
Med17, CYP2C9, Tab2, Dgki, Emg1, Kctd5, Zmynd19, Ctnnd1, Prkcd, Ptpn3, Fbxo21, B4galt4, Rgs16, Hdac1, Gja4, Katna1, Htr4, Nxt2, Lrtm2, Tspan14, Fabp4, Trps1, Dhx35, Ift57, Gpr12,
Cdc23

Down-regulated or lower (300):
Kctd8 Col6a1 Col6a2 Spag1 Clec1b Krt17 Cripto Cd96 Cblc Radil Frg1 Gng11 Asnsd1 Gjd2 Iqsec3 Lair1 Gmfb Klhl25 Prelp Tmem176a Lox Pdgfd Scarb1 Rida Kazn
Notch4 Kcnip1 Rimklb Pid1 Abcb4 Dnajb12 Sdc2 Ccn4 Scpep1 Insl5 Clec12a Cdk5 Col5a2 Rfk Cmtm4 LOC102723899 A4galt Capza3 Ids Adgrl2 Rab22a Aldh1l2 Gal Sv2c Zswim3
Tgfb1i1 Erap1 Pctp C10ORF71 Ido1 Gucy1a1 Gk5 Fosl2 Sh2d1b1 Polh Adam33 Omg Kcnv2 Tacr3 Minar1 Tmem91 Plbd1 Trim66 Kcnt1 Sprr1a Cd200r1 Zfp879 Tap2 Grid2 Tlx2
Igfbp6 P2ry14 Greb1l Tnpo1 Rhoq G6pc3 P2ry10 Serpini1 Zdhhc19 Arhgap26 Gad2 Fbn2 Gpr37 Ccl1 S100a10 Ptchd1 Parm1 Tmem53 Tgif2lx1 Tpbg Slc25a31 Mob3b Ddit4l Kdm5d Comtd1
Rgsl1 Slc5a3 Hdc Ngb Dgkq Syt4 Mest Utrn Asl Clu Slc32a1 Drc10 Nsun6 Msto1 Atmin Olfml1 Ecel1 Epx Ptch1 C12ORF60 Zdbf2 Washc1 Plk3 Lifr Ccn2
Fstl5 Mlc1 Alkbh1 Wnt16 Cfap68 Rtl5 Edem1 Fam76b Golga7b Kcnk13 Cadps2 Snrpd2 Gucy2c Tcp11l1 Rcn1 Ldoc1 Mafk Galnt1 Foxd1 ZNF208 Cdh7 TAS2R41 Eps8l3 Fosl1 Cdh18
Lat2 Cntln Prkra Rax Anxa4 Dlx1 Gpx3 Scg3 Rgs10 Inpp5f Aldh9a1 Impa2 Scg2 PIH1D3 Dmtf1 Erbb4 Vat1l Ace Fgd6 Impg1 Slc37a1 Rhbdf1 Sema3a Rfxank Cass4 Adamtsl5
Slc47a1 Cnr1 Ctss Sync Ankrd34b Slc27a2 Adcy7 Ttc12 Avl9 Csk Ccdc83 LOC81691 Mmp11 Shh Zfp474 Slc45a3 Ndufaf2 Rpap1 Meis2 Glra2 Pla2g6 Jam2 Bltp3a Sdf2 Riok1
Mppe1 Ankfn1 Pigp Gpr171 Mapk15 Pcsk1n Slc35b2 Kcnmb1 Cd300lg Slc33a1 Aox1 Itga10 Map2k3 Htr1b Garin5a Eddm3b Dpysl4 Arhgdig Tshz2 Ehd2 Pcsk9 Sbno1 Foxb1 Dlk1 Masp2
Cndp1 Dad1 Vit Dner FAM205A Ppp2r2b Boc Tmem218 Rubcnl Pnrc2 Scamp3 Galntl6 Slc16a4 Slc7a5 Cldn9 Col11a1 Hspa13 Enpp2 Tmem117 Nup43 Ghr Hlcs Sorcs1 Flt1 Itga2b
Gkap1 Lims1 Tec Lmx1b Os9 Yif1a Pnpla2 Ifit1 Tbx3 Ankrd28 Mif Slbp Spp1 Zdhhc2 Negr1 Sst Lhx5 Rgs17 Tbrg4 Alcam Slc44a4 Hsd17b2 C4ORF33 Fxyd6 Cmtm7
Cdkn1a Mcrip2 Vkorc1l1 Rai14 Dnase2a Thtpa Cox4i2 Tmed4 Tfap2d Plaat5 Aldh1a3 Fhl1 Fdft1 Nynrin Sytl5 Rest Crh Rwdd2a Bmp2k Lmbr1l C19ORF60 Gmds Fgf6 Angpt1

Gene set: Lateral posterior nucleus of the thalamus
